microRNA set: LINC00910
Species: Homo sapiens
Database: miEAA, NPInter mature

microRNAs (21):
- hsa-miR-133b
- hsa-miR-143-3p
- hsa-miR-149-3p
- hsa-miR-185-3p
- hsa-miR-3064-3p
- hsa-miR-326
- hsa-miR-329-3p
- hsa-miR-330-3p
- hsa-miR-361-3p
- hsa-miR-362-5p
- hsa-miR-375-3p
- hsa-miR-4306
- hsa-miR-4644
- hsa-miR-4770
- hsa-miR-494-3p
- hsa-miR-520f-3p
- hsa-miR-6088
- hsa-miR-6504-3p
- hsa-miR-665
- hsa-miR-760
- hsa-miR-877-3p
